Mouse Motor Cortex-cross-species cluster-Pvalb+ GABAergic Neuron 1
Mus musculus, Enrichr library Azimuth 2023

Set type: marker genes of a cell type
Resource: https://azimuth.hubmapconsortium.org/

Genes (9):
Abtb3 Cntn5 Cntnap4 Erbb4 Gm1604a Gria3 Kcnc1 Nrg3 Pvalb
